Organism: Drosophila melanogaster
Source: Gene Ontology annotations
Aspect: molecular function
Evidence codes: IBA biological aspect of ancestor; IEA electronic annotation

Genes annotated directly (1):
- CG3603 (uncharacterized protein): enables, IBA

Genes annotated directly: enables, IEA (4):
- ND-20 (NADH dehydrogenase (ubiquinone) 20 kDa subunit)
- ND-20L (NADH dehydrogenase (ubiquinone) 20 kDa subunit-like)
- ND-49 (NADH dehydrogenase (ubiquinone) 49 kDa subunit)
- ND-49L (NADH dehydrogenase (ubiquinone) 49 kDa subunit-like)

Further genes annotated to more specific terms (4):
- CG9410 (uncharacterized protein)
- mt:ND4 (mitochondrial NADH-ubiquinone oxidoreductase chain 4)
- SdhB (Succinate dehydrogenase, subunit B (iron-sulfur))
- SdhD (Succinate dehydrogenase, subunit D)

GO term: quinone binding
Binding to a quinone, any member of a class of diketones derivable from aromatic compounds by conversion of two CH groups into CO groups with any necessary rearrangement of double bonds.
Identifier: GO:0048038
Parent terms: is a small molecule binding
Child terms with annotated genes: ubiquinone binding (4)
